GO term: phosphatidylcholine-retinol O-acyltransferase activity
Species: Homo sapiens
Database: Gene Ontology annotations
Description: Catalysis of the reaction: a 1,2-diacyl-sn-glycero-3-phosphocholine + all-trans-retinol--[retinol-binding protein] = a 2-acyl-sn-glycero-3-phosphocholine + an all-trans-retinyl ester + apo--[retinol-binding protein]. Recognizes the substrate both in free form and when bound to cellular-retinol-binding-protein, but has higher affinity for the bound form.
Identifier: GO:0047173
Parent terms: is a acyltransferase activity, transferring groups other than amino-acyl groups
Aspect: molecular function
Evidence codes: IBA biological aspect of ancestor; IDA direct assay; IEA electronic annotation; TAS traceable author statement

Genes annotated directly (1):
- LRAT (lecithin retinol acyltransferase): enables, IDA PMID:10819989; TAS; IEA; IBA
